Gene set: MP_ABNORMAL_VESTIBULAR_HAIR_CELL_STEREOCILIARY_BUNDLE_MORPHOLOGY
Species: Mus musculus
Database: MSigDB 2026.2.Mm, Mammalian Phenotype Ontology
Description: any structural anomaly or disruption of the typical staircase-like arrangement of the mechanosensitive hair bundles which are composed of thick long microvilli (stereocilia) and are located at the apical end of vestibular hair cells of the utricle and saccule
Exact source: MP:0004515

Members (22):
- Grxcr1 (glutaredoxin, cysteine rich 1)
- Srrm4 (serine/arginine repetitive matrix 4)
- Cib2 (calcium and integrin binding family member 2)
- Ptprq (protein tyrosine phosphatase receptor type Q)
- Ush1g (USH1 protein network component sans)
- Atf2 (activating transcription factor 2)
- Myo7a (myosin VIIA)
- Bmp4 (bone morphogenetic protein 4)
- Myo6 (myosin VI)
- Myo3b (myosin IIIB)
- Pou4f3 (POU domain, class 4, transcription factor 3)
- Cib3 (calcium and integrin binding family member 3)
- Espn (espin)
- Stk32a (serine/threonine kinase 32A)
- Wfs1 (wolframin ER transmembrane glycoprotein)
- Kcnq1 (potassium voltage-gated channel, subfamily Q, member 1)
- Otog (otogelin)
- Cdh23 (cadherin related 23 (otocadherin))
- Whrn (whirlin)
- Itga8 (integrin alpha 8)
- Mir96 (microRNA 96)
- Fgf10 (fibroblast growth factor 10)
